# regulation of type I interferon production

Organism: Bos taurus
Source: Gene Ontology annotations
Aspect: biological process
Evidence codes: IEA electronic annotation; ISS sequence or structural similarity

Any process that modulates the frequency, rate, or extent of interferon type I production. Type I interferons include the interferon-alpha, beta, delta, episilon, zeta, kappa, tau, and omega gene families.

Genes annotated directly (1):
- PBLD (phenazine biosynthesis like protein domain containing): involved in, ISS; IEA

Genes annotated directly: involved in, IEA (4):
TRIM56, RNF26, TBK1, IRF8

Further genes annotated to more specific terms (69):
- BANF1 (barrier to autointegration nuclear assembly factor 1)
- CACTIN (cactin, spliceosome C complex subunit)
- CGAS (cyclic GMP-AMP synthase)
- CHUK (component of inhibitor of nuclear factor kappa B kinase complex)
- CTPS1 (CTP synthase 1)
- CUL3 (cullin 3)
- DDX56 (DEAD-box helicase 56)
- DHX36 (DEAH-box helicase 36)
- DHX58 (DExH-box helicase 58)
- DHX9 (DExH-box helicase 9)
- F6R8Z4
- G3BP1 (G3BP stress granule assembly factor 1)
- GAPDH (glyceraldehyde-3-phosphate dehydrogenase)
- GARIN5A (golgi associated RAB2 interactor 5A)
- GPATCH3 (G-patch domain containing 3)
- GSK3B (glycogen synthase kinase 3 beta)
- HMGB1 (high mobility group box 1)
- HMGB2 (high mobility group box 2)
- HSP90AA1 (heat shock protein 90 alpha family class A member 1)
- HSPD1 (heat shock protein family D (Hsp60) member 1)
- IFIH1 (interferon induced with helicase C domain 1)
- IFT54 (intraflagellar transport 54)
- IKBKE (inhibitor of nuclear factor kappa B kinase subunit epsilon)
- ILRUN (inflammation and lipid regulator with UBA-like and NBR1-like domains)
- IRAK1 (interleukin 1 receptor associated kinase 1)
- IRF1 (interferon regulatory factor 1)
- IRF3 (interferon regulatory factor 3)
- IRF5 (interferon regulatory factor 5)
- IRF7 (interferon regulatory factor 7)
- ISG15 (ISG15 ubiquitin like modifier)
- KAT8 (lysine acetyltransferase 8)
- MAVS (mitochondrial antiviral signaling protein)
- MMP12 (matrix metallopeptidase 12)
- NMB (neuromedin B)
- NMBR (neuromedin B receptor)
- NPLOC4 (NPL4 homolog, ubiquitin recognition factor)
- PLCG2 (phospholipase C gamma 2)
- POLR3A (RNA polymerase III subunit A)
- POLR3C (RNA polymerase III subunit C)
- POLR3D (RNA polymerase III subunit D)
- POLR3F (RNA polymerase III subunit F)
- PPM1B (protein phosphatase, Mg2+/Mn2+ dependent 1B)
- PQBP1 (polyglutamine binding protein 1)
- PTPN22 (protein tyrosine phosphatase non-receptor type 22)
- PTPRS (protein tyrosine phosphatase receptor type S)
- PYCARD (PYD and CARD domain containing)
- REL (REL proto-oncogene, NF-kB subunit)
- RIGI (RNA sensor RIG-I)
- RNF125 (ring finger protein 125)
- SETD2 (SET domain containing 2, histone lysine methyltransferase)
- SIGLEC1 (sialic acid binding Ig like lectin 1)
- STING1 (stimulator of interferon response cGAMP interactor 1)
- SYK (spleen associated tyrosine kinase)
- TASOR2 (transcription activation suppressor family member 2)
- TICAM1 (TIR domain containing adaptor molecule 1)
- TICAM2 (TIR domain containing adaptor molecule 2)
- TLR3 (toll like receptor 3)
- TLR7 (toll like receptor 7)
- TLR8 (toll like receptor 8)
- TLR9 (toll like receptor 9)
- TRAF3IP3 (TRAF3 interacting protein 3)
- TRAF6 (TNF receptor associated factor 6)
- TRIM15 (tripartite motif containing 15)
- TRIM28 (tripartite motif containing 28)
- TRIM65 (tripartite motif containing 65)
- UAP1 (UDP-N-acetylglucosamine pyrophosphorylase 1)
- UFD1 (ubiquitin recognition factor in ER associated degradation 1)
- XAF1 (XIAP associated factor 1)
- YY1 (YY1 transcription factor)

Identifier: GO:0032479
Synonyms: regulation of type I IFN production
Parent terms: is a regulation of cytokine production
Regulates: regulates type I interferon production
Child terms with annotated genes: negative regulation of type I interferon production (22); positive regulation of type I interferon production (51); regulation of interferon-alpha production (21); regulation of interferon-beta production (31)
